# poikiloderma with neutropenia

Organism: Xenopus laevis
Source: Alliance of Genome Resources disease annotations
Evidence codes: IEA electronic annotation

A skin disease characterized by poikiloderma, hyperkeratotic nails, generalized hyperkeratosis on palms and soles, neutropenia, short stature, and recurrent pulmonary infections and has material basis in mutation in the C16ORF57 gene on chromosome 16q13.

Associated genes (1):
- usb1.L (U6 snRNA biogenesis phosphodiesterase 1 L homeolog): implicated via orthology, IEA based on USB1 (Hsa)

Identifier: DOID:0060551
Synonyms: Navajo immune deficient poikiloderma; Navajo poikiloderma; PN; poikiloderma with neutropenia, Clericuzio-type; USB1-related condition
Parent terms: is a autosomal recessive disease; is a neutropenia; is a Skin Abnormalities; is a Genetic Skin Diseases
